Organism: Xenopus tropicalis
Source: Alliance of Genome Resources disease annotations
Evidence codes: IEA electronic annotation

Associated genes (1):
- ctnna3 (catenin alpha 3): implicated via orthology, IEA based on CTNNA3 (Hsa)

Disease: arrhythmogenic right ventricular dysplasia 13
An arrhythmogenic right ventricular dysplasia that has material basis in heterozygous mutation in the CTNNA3 gene on chromosome 10q21.
Identifier: DOID:0110084
Synonyms: arrhythmogenic right ventricular cardiomyopathy 13; ARVC13; ARVD13; familial arrhythmogenic right ventricular dysplasia 13
Parent terms: is a arrhythmogenic right ventricular cardiomyopathy; is a autosomal dominant disease
